ceh-22 (Homeobox domain-containing protein;Homeobox protein ceh-22) (part 4 of 4)
Caenorhabditis elegans, TF2DNA, genes with a predicted binding site upstream

Predicted targets, continued:
srw-44, cex-1, fbxb-20, rrp-8, F49E11.8, str-71, C05E4.12, ZK993.2, Y43F8B.14, srxa-9, npr-6, srh-10, nssp-83, pfd-1, ZK973.1, pdi-6, ZK849.6, str-140, unc-53, F23H12.7, B0261.8, ZK822.1, Y46H3C.6, T02G6.7, nlp-52,
R160.2, snx-13, trpp-4, fbxa-36, K06A1.2, M02H5.8, Y95B8A.2, rgs-3, meg-3, gly-15, eak-6, F42G2.5, scl-25, chk-1, F56D6.14, T22D1.17, R04B5.1, R10H10.4, C54G4.2, Y43F8C.16, mei-2, C25F9.14, dod-19, acp-4, srtx-1,
marc-1, ifta-2, C02F4.4, B0507.6, nssp-54, Y75B8A.18, hpo-8, F35H12.6, ddx-52, F17B5.4, ins-8, Y116A8C.3, efa-6, F42E8.1, R03H10.7, ttc-17, C23H3.2, K03B4.2, srz-10, T07D4.5, glb-29, str-165, srab-14, C49F5.6, F56A11.7,
T23B3.2, Y82E9BL.18, acy-2, Y71G12B.5, Y102A5C.4, C44C1.6, T10E9.4, Y82E9BR.2, ver-1, fbxa-196, lin-35, F58F12.3, C45B11.9, Y43D4A.4, smg-3, ins-11, hda-6, C25D7.16, H12D21.6, R04F11.3, nhr-83, smc-3, Y52E8A.6, F23D12.11, smg-5,
F41E6.7, bgnt-1.8, C48B4.9, srh-291, Y55D5A.1, F36H5.14, Y67D8C.2, C06E4.2, F22E5.8, lam-3, tsp-9, fbxa-147, C27C12.3, spp-14, K02F6.3, pros-1, fbxa-5, Y73B6A.3, B0228.8, F02A9.7, F12F6.17, mrck-1, srbc-18, D2005.6, lpr-2,
str-267, ipla-7, wdr-31, npr-7, Y55F3BR.7, T20D4.15, F29F11.20, C49G7.10, ant-1.3, snf-5, T07D4.2, dep-1, gst-3, ZK154.4, R52.6, nlp-67, ZK637.15, K10C3.4, lit-1, F08B6.1, K02H11.9, Y45F10D.14, Y51H7BR.4, slc-25A29, hmp-2,
rbbp-5, dpy-6, spe-11, srz-103, Y54G11A.14, fkb-7, C46E10.3, W09G12.7, clec-64, thoc-5, mrpl-55, twk-20, K09C8.2, B0001.5, Y58A7A.4, ccdc-55, ZC581.2, Y51B9A.8, let-611, Y45F10B.15, T10C6.2, F56C9.8, C44B7.11, tsp-21, C26B2.8,
C29F7.3, gst-27, nhr-257, Y19D10A.11, twk-44, Y45F10C.4, hop-1, srd-70, ZK686.6, Y57A10B.6, F49E11.7, odr-3, F21D5.4, Y73B6BL.12, T01C3.2, Y38F1A.1, Y71G10AR.4, unc-122, nhr-3, nmr-2, Y48A6C.8, nucb-1, T25E4.2, mcat-1, svct-1,
C25F9.6, pqn-74, ccg-1, Y45F10B.9, F52C12.6, affl-1, srw-91, F26H11.4, xpa-1, F36H12.13, nspg-6, zmp-4, F26A3.1, cox-5B, F29D10.3, ncs-7, W03C9.6, wrm-1, gphr-1, cpsf-2, gnrr-1, F10G2.1, lin-11, clh-4, srh-171,
sdz-9, spp-23, srsx-18, F52H2.15, F49E10.4, Y55F3C.10, rmh-2, ZK856.14, srt-12, R11G1.7, C29F9.5, clec-110, zyg-8, ttr-28, C27H6.8, C06A5.10, nhr-133, F23A7.3, ucr-2.1, mct-2, F45E6.1, oac-41, H12D21.3, mutd-1, srd-58,
nep-21, ptr-23, pfd-5, T28F3.8, gei-6, clec-46, pmt-2, ech-2, acs-25, sulp-1, tyr-4, famp-1, ZC449.4, dhs-23, irld-19, col-60, F08G2.8, K07A1.3, R11G10.3, srx-85, ZC204.17, exc-12, eat-18, sdz-1, 21ur-9334,
C33F10.12, dmd-10, clec-8, pps-1, clec-139, Y27F2A.9, hpx-2, T05F1.8, pdr-1, srh-4, tbc-9, nspf-3, famh-136, sri-6, Y46H3D.1, C28G1.2, ima-1, nlp-55, cepr-104.3, F11C7.6, Y104H12D.2, Y51B9A.5, ZK218.4, cyp-13A8, ZK112.5,
acl-3, Y49A3A.3, lon-2, clec-203, T04B2.7, somi-1, Y41C4A.18, sre-4, F43G6.17, C44C1.1, gdi-1, cup-5, ska-3, plp-2, D2030.12, crn-7, tfbm-1, nlp-1, Y49G5B.1, hlh-1, F40G12.11, srh-261, pkc-3, hsp-4, fmo-3,
snpc-3.3, fbxc-34, C36B1.6, Y73C8C.12, bath-46, phf-34, inx-8, F27B3.8, ngat-1, srg-13, B0564.6, srg-30, F22B3.5, C49H3.16, trk-1, dyf-7, C06C6.9, erfa-3, T05C1.1, faah-1, C38D9.8, srh-174, irk-1, ddo-2, F28H1.1,
Y105C5A.22, T14B4.8, nas-32, vps-32.1, nhr-242, C23H4.8, T26E4.10, clh-3, Y38F2AR.6, clec-35, bath-5, egg-2, let-70, C01B10.44, T23F6.3, C27D6.1, nhr-253, Y58A7A.3, smap-1, ser-5, vha-9, C03B1.9, T22C8.6, B0511.6, K07H8.11,
Y39B6A.7, ZK1067.3, F32D8.3, twk-43, C49C3.11, cbp-1, prmt-7, try-16, Y43F8B.15, msp-142, air-2, F59B1.8, F44D12.8, acs-16, srg-34, srbc-59, myo-1, irld-39, etfb-1, D1086.8, des-2, R10E4.6, E01G4.3, drag-1, C05C10.5,
tag-250, pqn-79, ZK863.1, B0285.6, F23B2.10, F42F12.11, F54C4.4, ZK795.2, cec-1, glt-5, tpra-1, rfip-1, ZK180.5, T23G11.11, fbxa-77, slc-36.5, cki-2, ZC53.2, asm-3, F42G4.7, srt-18, clec-18, Y38E10A.3, F22F7.2, set-5,
efn-4, mec-14, C52A11.5, ZK84.2, fbxa-134, rips-1, F58F9.1, srg-8, T10G3.8, F55C9.5, Y37E11AM.3, C49F5.5, D1007.4, dpy-5, nhr-230, dcap-2, C08F11.13, C06H5.14, F55G1.15, gldi-6, Y50E8A.12, ZK1067.4, tbx-39, R07A4.3, T24C4.2,
F11D5.5, Y43F4A.4, nhr-125, srm-6, F19B10.1, F14E5.8, srh-276, F32B6.4, sqv-8, K02E7.7, Y52B11A.4, ula-1, R12E2.7, cdka-1, hda-2, T25G12.1, sur-6, ife-4, F48G7.8, Y38C9B.3, K04G2.12, hhat-2, math-34, F43G6.4, tpk-1,
idpp-13, F16C3.2, ctsa-1.2, kreg-1, mre-11, ril-2, C24H11.5, srx-43, Y75B12A.2, C09G9.5, pxn-1, lsy-22, tnt-2, anoh-1, T26E4.7, ctsa-3.1, vps-53, F17H10.4, F31E3.2, T16G1.13, Y44A6D.5, clec-19, clec-239, fbxa-141, bath-4,
D1025.1, T06E6.10, Y38H6C.23, fbxb-51, cox-19, flp-19, ace-2, ZK973.4, T05A8.8, irld-35, haf-9, zak-1, T07G12.2, nadk-2, nosr-1, F44G3.7, srz-95, nssp-64, mct-4, F21D5.5, M142.5, clec-202, usp-5, Y42G9A.2, hpo-11,
F38C2.4, C04E6.7, T10H9.8, ari-1.4, asp-3, msp-38, F53F4.7, srab-21, cyb-3, ZC308.4, gopc-1, ZK1240.2, F16H6.4, metl-18, bir-2, grp-1, srj-49, mrpl-54, acox-1.4, gtnt-23, F48G7.10, dpl-1, rho-1, fbxc-49, ufd-3,
dhs-27, ptr-4, C40H1.8, C06A5.3, slt-1, npp-11, F39B2.5, npax-1, C27D9.1, sulp-4, ceh-57, ugt-48, znf-598, B0432.6, Y102A5C.27, H13N06.7, F41E6.15, cest-27, crmb-1, spe-49, sec-61.G, Y59H11AR.3, Y71F9B.1, srh-62, ufd-2,
rgs-4, sams-1, usp-14, ZC196.2, Y62H9A.13, B0511.2, H19J13.2, alkb-1, srh-159, Y71F9B.2, ZK858.8, Y37H2A.13, K03H6.5, ttr-7, sru-21, srb-5, cyp-33C5, cit-1.2, C17H12.8, idpp-14, F15B9.6, srlf-4, ztf-27, kvs-2, pitr-3,
Y19D10A.16, wee-1.3, ceh-54, ugt-19, F42A9.11, str-69, F59A6.3, try-6, cec-8, mip-1, pugs-2, nep-19, C54G4.3, ZK1193.3, T27A1.1, clec-45, T01D1.8, abu-15, R08E3.3, Y43F8B.19, clc-31, F20G2.5, F33D4.4, F55D1.1, abu-4,
nhr-215, set-26, clec-99, mig-2, T04F8.2, nhr-27, ZK1225.2, fcho-1, car-1, K10G4.3, srw-26, H05C05.1, odr-2, ntl-2.1, str-4, srbc-21, Y53G8B.2, spp-29, wdr-62, glo-3, F45E4.18, scl-26, Y53F4B.11, wbp-11, E02C12.11,
C37A5.11, Y68A4A.13, K07A12.5, clec-242, Y55F3BR.6, F42A6.5, T10D4.6, ooc-5, unc-47, crtc-1, bli-1, chdh-1, spin-3, F08G12.5, str-99, spp-22, asp-7, asp-18, C16C4.1, crn-1, lat-1, Y55D5A.3, C37A5.6, Y37H2A.18, T05H10.1,
prk-1, srt-34, nmr-1, C11D2.3, Y82E9BR.18, tag-123, sgn-1, K10G4.5, mel-26, nnt-1, nssp-51, ttr-48, C34H4.5, W03F8.4, F29B9.1, srh-78, hpo-26, let-383, Y37E11AL.4, ech-8, C42D4.13, nop-1, epg-9, K05D4.9, Y75B12B.8,
F43G6.7, C49C3.7, cutl-29, his-29, F38E11.9, D2024.4, ZC262.1, Y71H2AR.2, C29F9.2, Y40B1A.2, swip-10, eri-7, srh-219, pfkb-1.2, Y92H12BR.3, sre-15, nuc-1, F21C10.13, best-6, Y75B8A.31, Y41E3.461, Y54E2A.9, F02C12.2, ZC581.10, clec-181,
rrf-3, mua-6, ZK1236.9, gst-37, psme-4, magu-2, ZC13.1, dhhc-14, nhr-142, clec-215, C14E2.11, F11D11.4, ZC196.9, Y92H12BR.4, mab-7, sru-45, sri-28, H20J04.6, kin-29, Y67D2.2, math-30, F35G12.7, cwn-1, C30E1.6, nhr-19,
his-52, vbh-1, ceh-43, ZK1307.1, srh-21, C54G6.3, H27A22.1, F30A10.11, oac-26, str-236, srj-40, txt-7, inx-19, gtnt-4, Y41G9A.10, wdfy-3, F48C1.5, C36B7.2, cpn-3, mak-2, C47E8.9, fil-1, H38K22.6, C13A2.10, C28A5.6,
F23D12.4, F26D2.10, C44H9.7, srbc-49, F21C10.1, W09B7.2, F47G6.3, C50F2.5, fbxb-43, nca-2, H12D21.10, T08G3.7, F42E11.3, spsp-1, F48A11.4, dyf-18, trpa-2, ZC373.5, mvk-1, twk-16, F19G12.11, byn-1, nhr-205, Y73C8C.8, F23D12.2,
col-172, lat-2, T04F8.9, ZK829.7, dlc-4, C44C10.10, Y80D4G.1, lap-2, srd-45, C32A9.1, K08C9.9, fbxa-125, fog-2, irld-50, cyp-34A10, ncam-1, glt-3, srj-29, mca-2, F41C3.8, F09E10.6, mdt-10, fipr-7, srsx-17, hrg-5,
sdz-36, K06H7.2, Y45F10B.13, K12H6.5, vps-22, pri-2, emc-3, nhr-262, pho-1, ubxn-1, cpz-2, dnj-12, C49A9.5, srj-21, col-68, C23F12.3, clec-198, hsp-16.41, F25H8.2, sra-24, M02D8.7, F09F9.5, K08D8.3, chil-9, twnk-1,
C25H3.8, F44E7.4, soap-1, daf-28, srw-36, T22D1.18, nlp-24, gly-21, nssp-60, ZK622.4, R03G8.4, srh-118, sss-1, W04C9.2, ZC395.11, gly-4, Y105C5B.3, F35E8.13, ZK688.10, ZK662.6, srxa-13, hpo-19, row-1, bgnt-1.7, srh-16,
Y102E9.6, npr-41, C25B8.8, str-245, F52E1.14, Y43E12A.2, T13G4.4, fpn-1.3, cdc-48.3, C45H4.14, gly-8, col-110, Y55B1BR.6, C14C11.7, snf-7, nlf-1, C30H6.9, C09D4.4, srg-55, his-54, H12I13.6, F46F2.5, nex-1, H03G16.5, T16D1.1,
F02C12.1, R01E6.2, flp-14, med-2, Y69E1A.3, srh-75, T12G3.6, srd-5, cepr-104.2, hrpk-2, T09F5.1, C34B2.11, ufbp-1, smcl-1, clec-37, K10H10.6, tbc-13, oac-38, fbxb-84, F38B7.3, amx-1, D1086.2, C56E6.9, set-20, endu-2,
dhs-5, Y19D10A.4, F35G12.5, F57G9.7, mdh-1, tct-1, vha-17, F54H12.2, ttr-22, fipr-17, Y46G5A.28, T08B1.1, Y48G1BL.7, Y71A12B.8, syx-2, str-185, B0564.9, srbc-36, paxt-1, tric-1B.2, ocr-1, C49F8.1, mma-1, lurp-4, hrpa-2,
ubc-9, Y37H2C.1, btb-10, serp-1.2, ztf-26, srh-220, fat-5, srd-9, gpa-4, gst-21, T20B12.4, C17C3.13, Y25C1A.6, T01B10.5, flr-1, irld-63, H10D18.1, mogs-1, Y22D7AR.2, F46G11.6, ckb-3, R02C2.7, irld-7, Y65B4BR.1, srsx-28,
fmil-1, cpt-4, nos-2, C24G6.8, srg-25, R05G6.1, fipr-18, Y46G5A.36, cel-1, rnp-2, clk-1, unc-77, F37B4.14, F35E8.4, nhr-21, abts-4, elt-6, C56G2.4, W06D4.3, gst-1, mom-5, ZK1098.11, F36A4.2, str-55, K09H11.9,
nssp-74, F33A8.7, srz-61, gst-31, Y82E9BR.20, zipt-1, sri-10, C42D4.18, fbxa-1, lpd-6, rps-27A, W02C12.2, math-43, C17H12.3, abt-6, srh-67, dpf-1, F54D10.4, sdz-15, cogc-4, Y53G8AL.1, F47B3.6, Y6E2A.10, fbxb-33, meg-4,
mak-1, Y64G10A.7, Y59E9AL.5, pdzd-8, C26D10.4, F14D2.15, fbxb-108, ccct-1, fbxl-3, C47E12.2, srh-46, ZC412.9, nhl-2, ebax-1, rga-3, F02E8.4, R53.4, galt-1, M176.11, srh-222, dao-3, Y110A2AM.1, zfp-3, C34B4.2, ins-5,
F58E2.4, C33A12.4, Y67D8C.1, F07H5.10, dsb-1, hlh-14, nssp-16, C02F12.8, dsc-1, W04G5.4, Y57G11C.1131, Y69E1A.1, C34B4.4, smf-1, aipr-1, F59C12.3, C54D1.7, str-181, Y47D3A.1, tre-5, npp-7, str-56, T05G5.1, lips-7, letm-1,
F38E11.6, pamn-1, nhr-223, K04G11.1, F09E5.3, cyp-14A3, Y9C9A.5, zig-4, frpr-14, Y79H2A.12, shpk-1, ent-5, str-252, iars-2, wrt-2, W03F9.1, srsx-5, F56D2.3, srsx-6, Y39A1A.24, ZC449.7, Y22D7AL.13, cyp-33C1, lag-1, R102.10,
pab-2, ztf-3, W02H5.10, T20D3.11, clc-17, B0393.4, K10H10.13, str-198, T10B5.3, acs-22, T02G5.7, nekl-3, T26A5.2, Y45G5AL.1, F37C12.18, clec-179, cyp-13B2, rbm-25, irld-57, nhr-58, srh-145, nssp-70, F20C5.6, snf-11, fbxb-50,
gtnt-20, npp-9, tmem-208, fbxa-179, plc-1, let-630, fbxb-92, C05D12.4, rike-1, ZK783.7, sdz-3, thum-3, syx-6, egl-3, inpp-1, F42G8.8, ipla-1, hir-1, fbxc-38, F59F5.4, F40A3.7, mog-1, T08B6.4, Y11D7A.19, mihp-1,
B0280.11, unc-16, clec-48, kbp-3, fbxa-108, elt-7, vab-1, F10C1.1, ttr-31, rpl-27A, nas-22, F46B3.23, srsx-25, K08D8.10, frm-5.1, F56A4.6, pcs-1, vglu-2, Y48A6C.4, ncx-8, dot-1.5, T23G4.2, Y73B3B.1, ZK380.2, Y47D7A.3,
der-2, zyg-1, C17B7.4, srx-48, C02G6.1, C01G12.9, F11A5.15, F33H2.2, ufl-1, slfl-4, cft-1, nob-1, hyls-1, wdr-23, E02A10.3, C32H11.4, F48E3.6, ubxn-6, bus-5, H14N18.4, msh-5, T06E6.1, nlp-11, C54F6.17, C10G8.4,
K06H6.6, klp-11, F47B8.2, glit-1, F32G8.2, lin-28, abhd-12, ztf-2, DH11.5, lgc-31, appg-1, clec-252, mrps-10, col-81, htp-2, pals-13, H32C10.1, F39F10.5, tmie-1, Y39A3A.3, edg-1, ugt-15, skr-21, T05F1.4, W02G9.10,
fbxa-170, pqn-65, col-132, emre-1, Y38F2AR.3, C08E8.1, H40L08.1, F53G12.9, F54D5.4, K09F6.11, nas-28, T13H5.8, slfl-5, C09G12.17, E01A2.8, fbxa-102, pqn-88, unc-64, tmem-17, gtnt-18, F52G3.5, C55C3.7, hex-5, cbs-1, Y19D10B.6,
Y69A2AR.32, F52B10.3, ccch-1, pqn-35, C04A11.1, eppl-1, C09B9.7, cwc-15, npr-1, cpd-2, clec-145, ttr-40, C10C6.3, dohh-1, ZC196.1, npr-2, Y54G2A.24, F40A3.1, K07A1.1, F54D5.3, F01G10.4, Y39G10AR.32, fbxb-54, ZC477.4, clc-30,
F40G9.19, igeg-1, F14H12.17, cpx-2, ZK1320.2, ser-6, agt-2, C06A1.3, C31G12.4, Y74C10AL.2, C50E3.11, scd-2, nhr-264, idpb-5, mltn-8, tin-10, ins-30, Y53F4B.20, Y116A8C.49, gba-1, kvs-4, csc-1, C49C3.9, algn-10, C45G9.12,
C16C8.20, snfc-5, snx-6, srh-283, elo-1, H03E18.1, F34H10.2, srh-301, trap-1, pqn-8, Y62F5A.9, col-35, ssp-16, M03B6.3, C18D11.1, dhhc-13, F36D1.15, zipt-13, fbxb-11, nhr-187, F35H8.4, srab-12, rsl-24D1, gly-12, M110.8,
slc-17.2, T10C6.15, gta-1, plx-2, B0310.2, str-14, abts-1, adah-1, mrps-12, T10E9.6, bah-1, hrpk-1, his-8, C37A2.8, linc-114, F37H8.2, nhr-267, gst-41, H06I04.5, lrp-1, W04C9.4, E04A4.3, ncs-3, clec-217, spex-1,
best-11, Y40H7A.11, srx-135, rpn-6.1, srt-40, B0563.7, T24D5.3, F31B9.2, unc-44, F37A8.1, ins-13, sago-1, fbxb-28, M162.5, Y57E12AL.1, srx-38, mig-15, F26H9.5, F40F8.5, T23F1.3, gmeb-3, oac-31, lmd-3, T15B12.1, F55G1.7,
clec-216, Y75D11A.1, nssp-15, F52G3.4, ssp-32, T01H3.3, T05D4.5, B0361.4, fbxa-23, mod-1, apc-11, Y73F8A.1159, T12A7.7, src-2, bath-27, T09E11.9, srh-142, srsx-34, C15B12.4, R11G1.1, col-114, ctsa-1.1, F20G2.3, nas-29, K07E3.9,
R04F11.2, cus-2, cpg-4, fbxl-5, uev-2, lys-5, Y22D7AR.14, sru-37, fmo-1, ZK1290.5, ZC373.2, C47E12.13, tag-51, zzz-1, cah-2, vtip-1, nlp-101, M01E10.3, elt-1, ccm-3, snr-3, gly-6, tdpo-1, F48F7.5, irld-13,
coa-5, cyp-29A2, F10A3.12, Y47G6A.13, chil-4, daf-22, mans-1, frpr-11, F29C6.1, C18D4.3, D1025.11, Y41G9A.6, Y57G11C.7, T07F12.4, R07A4.4, C34F11.2, hlh-10, gtnt-30, EEED8.15, unc-22, paa-1, C50H2.5, urm-1, lin-41, ins-2,
F29B9.7, srz-6, K02A2.5, sdz-18, gtnt-17, cest-2.2, col-89, Y54G9A.7, Y71F9AL.12, F40F8.1, haf-4, mdt-22, T11F8.2, oac-13, col-41, spe-54, ints-11, W03F9.4, C03H5.6, hse-5, acs-2, W03F9.3, C08B6.8, cutl-26, ttc-1,
B0554.1, natc-3, ddx-19, M01A8.1, F36H2.5, rars-1, W09C5.1, Y69H2.15, T22B7.3, srz-85, W03D2.6, str-118, dnj-30, eef-1B.1, ell-1, cyp-13A2, hsf-2, F16C3.1, rnf-113, Y60C6A.1, lelo-4, F14D7.2, ddr-2, K12B6.4, F58F9.3,
ZC21.8, sph-1, F56A4.12, F01D5.1, moma-1, F27D9.7, glb-27, ntr-1, srw-6, cyp-31A2, col-69, ZC21.10, T01C1.4, sre-36, tsp-10, T11F9.1, math-26, ceh-30, C06A6.7, lin-32, ZK131.11, mrps-21, F36D3.5, F43E2.11, F47G4.5,
ZK721.3, ZK666.1, sup-37, srh-99, srj-53, rpl-39, scbp-2, K04B12.2, sshk-1, C24H12.11, C30G12.4, srd-10, cof-2, T20D4.4, oac-58, his-48, bcs-1, csn-6, T28B8.3, Y37D8A.8, alg-1, pqn-94, rpb-11, rmh-1, C14C11.4,
uggt-1, nhr-4, ensa-1, srp-2, hst-3.1, fbxa-43, rps-23, srh-141, Y73B6BL.29, sucl-1, frpr-7, mkk-4, F11A5.16, D2023.3, T18D3.1, srh-32, T19D12.6, grl-28, F42A10.7, rfc-3, mfsd-10, W01A11.7, W09G3.6, ptr-22, irld-29,
trx-1, rin-1, ncx-5, Y52B11A.12, fbxa-100, bbs-4, F09C6.3, F41H10.4, cest-19, K11E8.7, oma-1, srh-132, his-38, B0416.7, Y46D2A.1, hif-1, C31H1.1, famk-1, sop-2, str-43, ncl-1, sru-30, T01G1.2, nlp-34, C44B11.1,
nssp-63, spp-15, vha-10, yop-1, mcm-7, F28C10.4, C01G10.4, C06H5.11, W05E10.2, F47B8.18, Y54E10BR.2, lrk-1, F22H10.4, acd-5, npr-23, C11G10.1, tomm-7, pqn-22, mrt-1, unc-94, clec-29, end-3, Y47D9A.5, smg-7, gst-23,
ins-34, F11G11.13, K11D12.8, Y38F2AR.13, fbxa-208, T27F6.1, nhr-127, ZC101.1, clec-112, F35E8.10, Y37A1B.7, F53C3.8, sphr-1, lrx-1, F22H10.2, C47E12.14, dct-15, cutl-15, mltn-11, C50F7.5, gpa-7, dnj-15, ZC504.1, str-102, W01C9.1,
F31A3.3, ZK892.3, F36H1.11, kvs-3, dld-1, Y54G2A.32, srh-265, ZC168.2, hpo-38, Y66D12A.24, amn-1, C49H3.3, nlp-29, C05D12.5, flp-28, lad-2, pap-1, pqn-18, Y73B3A.11, smc-6, hpo-37, Y53F4B.9, T07H3.7, upp-1, C05C9.1,
Y50D4B.4, Y41D4A.3, tbc-20, rpt-1, dkf-2, ccb-2, nssp-78, spp-1, paf-1, C06B8.3, trh-1, B0025.5, lys-8, cyn-5, F53A3.1, pept-2, str-233, sao-1, bed-3, set-17, T26G10.3, F22E5.11, H04M03.12, sdz-14, F46F5.13,
M01A12.4, H41C03.2, rps-27, C29F7.2, F49H6.12, rbm-26, srh-70, K03D7.9, aff-1, C27C7.7, H24K24.2, Y41E3.18, T07A9.14, sre-43, srx-28, W08G11.5, C27D8.1, F36F2.1, rml-5, F41G3.20, clec-82, ifta-1, mdss-1, F19B10.4, nxt-1,
srh-282, npl-4.1, C26B9.1, bath-7, F11A5.9, clec-106, F32H5.1, str-232, Y39G8C.2, pad-2, ttm-2, F08F1.9, msp-59, Y116A8C.29, F13E9.5, nepr-1, pis-1, C50F4.12, eef-1B.2, twk-13, mom-1, K03H1.13, chil-22, F28B3.1, srz-3,
dct-8, F31D5.7, M01G12.7, F40G9.17, srb-7, C31E10.1, clec-90, F31E9.3, T25D1.1, acl-12, skr-10, lin-49, K10C9.1, K08D9.4, T28C12.2, F41F3.8, T20F7.3, fbxa-183, R155.4, K10H10.7, Y50E8A.1, R11D1.2, clec-173, F26F4.8, pmk-3,
acdh-6, ast-1, sre-24, lmp-2, panl-3, lips-14, T04F8.8, msp-78, Y46G5A.38, Y71A12B.3, his-30, C07D8.5, C24B9.3, lgc-7, his-7, srd-19, F59B8.1, F07B7.13, F12E12.2, Y94H6A.10, gtnt-28, asp-8, nlp-15, smk-1, M116.2,
M151.3, sto-1, rpoa-12, usp-4, C17B7.12, ugt-41, nhr-111, srh-304, F35H10.10, F21H12.2, pqn-11, F46H5.5, dylt-1, srx-125, F58A4.2, K12C11.7, glrx-10, exc-6, itr-1, citk-1, F53G2.3, M110.3, mrpl-30, acr-11, C09E8.4,
ZC15.5, fars-3, pqn-57, M01E5.3, Y43F8C.3, nspg-9, epi-1, ZC15.10, T14B1.1, Y102E9.5, C35D10.12, arrd-28, srw-138, zmp-3, C38D9.13, F37A4.1, K10G4.15, C13A2.2, T23C6.4, tbc-3, cnc-2, rotr-1, heh-1, K02C4.2, wdr-4,
oac-54, C23G10.10, Y54F10AM.6, btb-2, F32H2.10, smf-3, K02G10.15, srx-17, dkc-1, C02B4.3, Y37H2A.11, pas-6, W06G6.11, igdb-2, hrg-14, C45B11.8, M01G4.1, odd-2, his-74, hex-4, nhr-87, T22C1.11, T10H4.13, fubl-1, nlp-28,
D1005.2, K01G5.10, T06A10.106, Y59A8B.8, ZC239.20, F35C11.7, F49D11.2, C54C8.12, siah-1, M70.2, fbxb-103, rme-4, sna-3, txt-1, R01H2.4, srt-43, C41D11.9, Y71F9AL.9, Y34D9A.8, sri-16, C10C5.3, K04C1.2, C15B12.2, ftn-2, asp-13,
mcm-3AP, F26H11.8, F54C9.14, C18H7.1, fbxl-2, H04D03.4, F38H4.6, pqn-54, mrps-2, rcs-1, clec-172, R12C12.9, T28C6.3, C17H11.2, F57G8.7, F19G12.4, T09B9.3, nhr-50, abts-3, C43C3.4, faxc-2, abcf-2, ZK1058.9, srw-143, npa-1,
Y43F8B.23, C45H4.13, ref-1, hpo-25, T27F6.6, R12C12.5, srg-9, gtnt-57, C31H1.7, B0310.1, txt-6, grd-3, R05H5.7, T24E12.13, vps-15, F53A2.11, F13H8.3, fbxc-21, srbc-82, emc-5, Y39A1A.21, T15B7.1, Y106G6D.2, elpc-3, nhr-53,
acs-1, rpac-19, unc-70, glct-2, C54C8.3, apy-1, C36A4.4, Y37A1A.2, C53C11.2, B0495.5, lcmt-1, pals-25, Y48G8AL.15, F26F2.4, tbx-43, spig-7, tsn-1, ZK938.1, glb-31, msa-1, saeg-2, K12H4.3, srz-79, R09H10.5, clc-27,
C28A5.2, phf-10, ZK899.6, mtch-1, C16H3.3, mps-1, C53A5.11, frpr-6, Y69A2AR.25, fum-1, Y53G8AL.3, Y73B3A.3, Y19D10A.6, rpl-42, nduv-3, sre-14, T14F9.2, pign-1, trcs-2, F46A8.11, irld-14, casc-3, efn-3, B0563.9, nhr-78,
F41C3.2, ZK105.5, K11D12.11, cyp-33A1, C09G9.8, scav-1, F22E5.2, C08F11.10, col-179, arx-1, F54C9.3, maph-1.1, arrd-17, Y17G7B.3, H10D18.6, F48E8.8, cpn-4, ppt-1, ZC412.4, ZC434.9, B0207.11, eel-1, mut-14, W04E12.5, Y57G11C.48,
F46F5.11, gtf-2H5, M117.4, tni-3, M70.1, catp-1, C15H11.1, F25B5.5, T07A5.7, nspb-9, cdr-6, F36G3.3, cnc-11, ceh-40, C28G1.10, tbc-19, M106.3, T25G12.6, Y65B4A.4, clp-3, uvs-1, W04A4.2, R06C7.2, tlp-1, W02D7.6,
K08A2.2, K12C11.5, acdh-7, cas-2, nep-16, srh-27, Y57E12B.1, acs-7, C25G4.7, clp-4, nhr-10, Y48B6A.13, col-138, C17E7.9, C36B1.11, F16B4.6, bath-13, Y20C6A.4, F41D3.7, C24D10.5, act-4, hasp-1, C15H11.10, F59B10.3, C55A6.11,
grd-5, dad-1, nhr-124, F38B7.10, Y73E7A.3, C25G6.3, spe-43, coq-4, fbxb-13, F44E5.2, C36B7.3, F33E2.4, cht-2, D2062.13, W06G6.17, mac-1, lgmn-1, gst-12, F32D8.5, C06C6.6, F07B7.1, C12D12.3, F54D11.4, unc-82, nhr-11,
F35E12.2, Y41C4A.17, Y18D10A.11, ZK682.7, fasn-1, dhhc-11, psa-3, F33E2.10, fipr-29, C27H6.9, pgm-2, srh-35, rgs-8.2, ztf-28, T07E3.2, unc-73, col-116, F28A10.4, srlf-11, C04E6.5, suox-1, cbpl-1, 21ur-15405, cmt-1, eif-2alpha,
sdz-4, noah-2, nhr-17, Y57G11C.1144, dpt-1, nhr-156, W04E12.3, Y57A10A.7, vab-7, clec-221, T21G5.1, atln-1, dyrb-1, T02B11.6, tgt-1, Y53G8AM.6, npp-2, T10B11.4, pcrg-1, gei-18, F16G10.3, C37C3.2, F46B6.6, C41H7.2, lsm-3,
dhhc-10, Y32B12B.1, F11D11.21, casy-1, K07A3.3, clec-27, F36D1.5, Y59E9AL.4, R09A8.2, Y32H12A.6, F28C6.10, F57F4.1, F22D3.4, zhit-2, fbxa-218, cyn-15, F08F3.4, tgs-1, F59C6.16, aat-6, Y38C1AA.6, arl-8, C11D2.7, F13H10.1, K05F6.14,
ZC15.3, frpr-15, F53C3.11, abcf-3, F01G12.1, arx-6, fbxb-86, mpst-3, C15H9.3, nhx-9, gpch-1, atm-1, lon-8, ampd-1, cal-2, gpd-4, Y9C2UA.2, nas-21, nlp-14, rnr-2, srv-15, F19C6.5, ZK1053.2, F46C5.9, nhx-2,
spp-17, fbxa-222, trd-1, puf-4, F31E8.5, ZK813.5, efhc-1, stau-1, srx-86, C13C4.7, F43G9.4, gpa-17, ZK1053.1, ccep-135, T16H12.2, srbc-11, mtig-1, F15A4.2, K11H12.4, ZC581.3, bath-39, ltah-1.2, fecl-1, F47F2.2, T05E7.1,
C07H6.2, irld-55, arf-1, cpf-1, madf-1, C06C3.3, C03A3.1, hcp-4, F12F6.8, F55F1.2, perm-1, vnut-1, pin-2, D1081.4, F38E1.10, mina-1, T11G6.3, cyp-14A4, cps-6, sru-1, T22E5.6, nap-1, F35C11.2, amt-1, M02A10.1,
dac-1, clec-3, Y34D9A.7, Y81B9A.3, sun-1, srh-139, srv-28, slc-25A32, D1044.7, egl-23, srh-187, ZC334.13, clec-38, strl-1, K08D10.9, pph-6, Y48G8AR.2, eak-7, F21G4.5, dpy-17, C45E5.3, tctn-1, hsp-16.2, mrpl-36, R10E4.9,
C03B8.3, shn-1, col-8, C15H11.11, F26F2.2, F09B12.7, K12B6.9, clec-243, srd-65, ced-9, F52H3.6, phat-4, cyp-31A5, dbd-7, Y116A8C.465, B0454.6, nhr-192, cyn-2, Y45G5AM.5, pdi-1, K06A5.2, nlp-88, ZK899.1, srh-214, ida-1,
srw-95, che-3, W10G11.2, gtnt-58, rbm-3.1, Y39A3CL.3, R102.4, clc-13, srz-29, ntp-1, T14G8.2, nhr-154, ccep-290, cir-1, Y13C8A.1, T26C11.2, ilcr-1, csk-1, mltn-9, srx-8, hlh-4, F32B5.7, F39G3.4, Y43C5B.2, ral-1,
gst-9, hum-10, C06G1.5, nhr-165, fbxc-22, ulp-3, R12C12.10, E04F6.10, F25H9.7, F25H5.10, ugt-1, F22B5.4, ran-5, Y53H1B.4, C41H7.9, Y46G5A.7, srlf-27, mstr-2, try-13, fbxa-20, F20D6.6, R148.5, tat-2, lgg-2, acr-20,
hsp-43, T28A8.3, str-223, Y71G12B.38, nhr-226, srh-297, trm-61A, C46H3.3, C44C10.3, Y47H9B.2, D1025.10, C46H11.10, C06B8.11, rsp-2, Y113G7A.12, nssp-71, sms-5, oops-1, dpy-9, fncm-1, F19B10.6, T16G12.8, grd-2, cash-1, K06B9.2,
mrps-9, sto-6, W10C4.1, lmbr-1, C29F9.6, jmjd-4, W06D12.6, F45D3.4, F52E1.17, laf-1, pro-3, E02C12.6, Y73B6BL.45, pas-4, srz-75, C25D7.5, F13D11.3, rpl-9, T24F1.7, srh-149, ceh-76, F23B12.4, fbxa-157, hprt-1, F09F9.1,
natc-2, T05E12.6, ZK355.2, pgm-1
